microRNA set: GO0045669 positive regulation of osteoblast differentiation
Species: Homo sapiens
Database: miEAA, miRWalk GO mature

microRNAs (101):
- hsa-let-7a-5p
- hsa-let-7b-5p
- hsa-let-7c-5p
- hsa-miR-1-3p
- hsa-miR-100-5p
- hsa-miR-101-3p
- hsa-miR-103a-3p
- hsa-miR-10a-5p
- hsa-miR-1226-3p
- hsa-miR-124-3p
- hsa-miR-125b-5p
- hsa-miR-1260b
- hsa-miR-128-3p
- hsa-miR-129-5p
- hsa-miR-1301-3p
- hsa-miR-130a-3p
- hsa-miR-130b-3p
- hsa-miR-132-3p
- hsa-miR-138-5p
- hsa-miR-140-3p
- hsa-miR-140-5p
- hsa-miR-141-3p
- hsa-miR-145-5p
- hsa-miR-146a-5p
- hsa-miR-148a-3p
- hsa-miR-148b-3p
- hsa-miR-149-5p
- hsa-miR-155-5p
- hsa-miR-16-5p
- hsa-miR-17-5p
- hsa-miR-181c-5p
- hsa-miR-186-5p
- hsa-miR-18a-3p
- hsa-miR-192-5p
- hsa-miR-193a-5p
- hsa-miR-193b-3p
- hsa-miR-194-5p
- hsa-miR-197-3p
- hsa-miR-19a-3p
- hsa-miR-19b-3p
- hsa-miR-200a-3p
- hsa-miR-200c-3p
- hsa-miR-204-5p
- hsa-miR-205-5p
- hsa-miR-20a-5p
- hsa-miR-21-5p
- hsa-miR-214-3p
- hsa-miR-215-5p
- hsa-miR-218-5p
- hsa-miR-22-3p
- hsa-miR-221-3p
- hsa-miR-222-3p
- hsa-miR-223-3p
- hsa-miR-23a-3p
- hsa-miR-24-3p
- hsa-miR-26a-5p
- hsa-miR-26b-5p
- hsa-miR-27a-3p
- hsa-miR-28-5p
- hsa-miR-29a-3p
- hsa-miR-29b-3p
- hsa-miR-29c-3p
- hsa-miR-302c-3p
- hsa-miR-30a-3p
- hsa-miR-30a-5p
- hsa-miR-30b-5p
- hsa-miR-30c-5p
- hsa-miR-30d-5p
- hsa-miR-32-5p
- hsa-miR-324-3p
- hsa-miR-328-3p
- hsa-miR-331-3p
- hsa-miR-335-5p
- hsa-miR-339-5p
- hsa-miR-340-5p
- hsa-miR-342-3p
- hsa-miR-34a-5p
- hsa-miR-365a-3p
- hsa-miR-375-3p
- hsa-miR-378a-3p
- hsa-miR-421
- hsa-miR-423-5p
- hsa-miR-425-5p
- hsa-miR-455-3p
- hsa-miR-484
- hsa-miR-503-5p
- hsa-miR-532-3p
- hsa-miR-542-3p
- hsa-miR-590-3p
- hsa-miR-615-3p
- hsa-miR-625-5p
- hsa-miR-663a
- hsa-miR-7-5p
- hsa-miR-744-5p
- hsa-miR-877-3p
- hsa-miR-9-5p
- hsa-miR-92a-3p
- hsa-miR-92b-3p
- hsa-miR-93-3p
- hsa-miR-93-5p
- hsa-miR-98-5p
